systemic scleroderma
Homo sapiens, Harmonizome dataset DISEASES Curated Gene-Disease Association Evidence Scores

A scleroderma that is characterized by fibrosis (or hardening) of the skin and major organs, as well as vascular alterations, and autoantibodies.. A chronic multi-system disorder of CONNECTIVE TISSUE. It is characterized by SCLEROSIS in the SKIN, the LUNGS, the HEART, the GASTROINTESTINAL TRACT, the KIDNEYS, and the MUSCULOSKELETAL SYSTEM. Other important features include diseased small BLOOD VESSELS and AUTOANTIBODIES. The disorder is named for its most prominent feature (hard skin), and classified into subsets by the extent of skin thickening: LIMITED SCLERODERMA and DIFFUSE SCLERODERMA. (Experimental Factor Ontology, EFO_0000717)

Set type: disease
Association: gene-disease associations by integrating evidence from manual literature curation
Measurement: association by literature curation

Genes (6):
BANK1, STAT4, BLK, TNFSF4, IRF5, PTPN22
